HT1197
Homo sapiens, Harmonizome dataset Achilles Cell Line Gene Essentiality Profiles

Set type: cell line
Association: gene-cell line associations by sensitivity of cell line to gene knockdown
Measurement: relative cell proliferation

Increased fitness (175):
BATF, MTHFD2, TIGD6, NCOA3, RXRG, CARM1, BIRC2, FBXO24, ZNF141, HOXA6, NQO1, OTUD7B, RBP2, SIAH3, APBB3, SLC71A2, GRIN2A, RNF144B, ECEL1, DTX3L, NSD2, KLF10, TAS2R10, RPS4X, HOXB8,
ATRX, MED13L, CAPN5, SLC4A7, GMDS, STK17B, MAN2A1, SLC6A4, IFNA16, CYP11B2, ZNF334, HSPA1A, CEPT1, MADD, USP34, PCDHGA2, HPD, SLC4A9, KCNJ11, MTCH2, FGD4, RGN, POFUT1, BARHL1, DHX16,
CYP51A1, ARSJ, RANBP9, KRT73, PPP2R3A, ZNF213, DNAJC16, SKAP1, PPP1R15B, ADCYAP1R1, PAQR5, CELA1, SRGAP2, SLC1A5, SDR16C5, KCNJ5-AS1, RNF144A, LYRM7, TGFB1, COG2, CXCL2, SYT7, CSF1, OVOL1, SCARF1,
BRPF3, NR1I2, USP49, ZNF529, ARHGEF15, PCDHGC3, CD84, CDA, CIRSR, MAB21L2, IQGAP2, SLC26A6, ARL2-SNX15, ZNF684, ST7, ZNF681, SNX2, POU4F3, ZNF692, ZNF462, RING1, BHMT2, SLC28A3, GPR78, PLSCR3,
ZNF81, DPRX, WNT5A, GPR31, ZEB2, FOXL2, GUSBP4, ZNF439, SUB1, SEMA6A, PPP1R2, SSBP4, CACNG4, CCDC71, MAP3K14, PAN3, MCM3, OR3A1, HOMER2, SRI, TSC22D3, CHRFAM7A, IVD, GPR19, NCR1,
RSPO3, NOD2, PYROXD1, STRN, MICAL2, NGB, CCT5, LENG8, LRRFIP1, MXI1, CEACAM3, LALBA, MRM2, BBOX1, COL8A1, EGLN1, ULBP1, FOXA3, GPR27, FOXA1, MBD2, HSDL2, ITGAV, MEX3D, SCRT1,
B3GNT2, MAP7D1, CAP1, XPR1, H3C8, BLOC1S1, STAMBPL1, PLA2G6, RASGRP3, SLC29A3, MED17, SPOCK1, TBX3, TMEM14A, MTA1, SPTBN4, NFIB, HASPIN, SMAD2, CTAGE1, CBX2, SATL1, AIRE, HTRA4, ZNF12

Decreased fitness (209):
ZMAT2, PPP4C, KRT7, SOX5, CABP5, HDAC8, STK35, NDUFB4, CABLES1, NDUFB8, OSR2, LIG3, ZNF195, YWHAZ, CXCL10, ATP5F1EP2, ATP5F1C, ITGB1, AUP1, IL20, KRT8, PEBP4, HTR7, KRT18, KRT5,
UBE2A, GRK2, DTX1, UBQLN1, ADIPOR1, ATF4, CUTC, TNS3, SLC26A3, POLB, TGFB2, ACAA1, PPME1, TATDN2, NR2E1, LANCL1, TIAM1, CYC1, ARRB1, SLC16A8, ACHE, ZNF780B, HSD3BP4, CCL21, LYAR,
RIPK1, WEE1, CLIC2, DHRS4L2, RBPJ, RARA, ACAD9, NDUFB7, BRSK1, ADH1B, COX11, TIMM50, NDUFA10, FAM13A, ANTXR2, DHRS4L1, GLYCTK, GABPB1, PON1, IL7, OPN5, PRF1, CD79A, LOC729739, TRAF3,
ZFR, FAF1, NINJ2, ZNF16, MSMO1, RET, MCTP1, CSTB, GNPAT, DMTF1, NMRAL1, IL1RN, RAC1, ARPC4, BUB1B, CAMK1D, RHPN2, ZNF107, BRCA1, NQO2, ADAMTS10, HNRNPAB, CD320, ARPC4-TTLL3, CLK3,
VAPA, IL4R, HMMR, PAK5, YWHAE, NDUFB2, TUBGCP3, EGFL6, PRKY, NFE2L2, SLC39A4, NUDT6, PRSS33, PIAS3, FCGBP, CHD6, KHDRBS2, ATF7IP2, KLRC3, RCOR3, PRCC, ATP5PD, GPX5, STX6, ROGDI,
HCRTR2, ZNF569, MAP2, CCR1, CHEK1, RPAP1, MLH1, NDUFV1, ZNF32, KRT75, TNFRSF8, OXCT2, GK2, PAX4, ZNF239, TSC22D2, SYNJ2, CKM, RGS17, PISD, RAB10, ZNF37A, CLNS1A, ABHD11, P3H2,
FLT1, KIF20A, MAP3K1, FGF12, SEPHS1, ATOH7, PPFIBP1, DDX24, UGT1A3, MED26, ACVR1, USP2, TRIM24, PLAU, NAA15, PGF, MMD2, ENSA, ADAM17, BMP8A, IL26, DHFR, TAF2, SP7, BHLHE22,
IGLL1, IRX6, CXCL11, ALDH3B2, ADNP, CREG1, NDUFS1, ACACA, EPB41L1, PTGES3, ATP5F1A, RASL10A, PAPPA, METAP1, E2F3, ATR, PLXND1, RAP1B, ACTR2, PLD2, TUBG1, RUVBL1, SOX30, LYN, PRDM11,
EVX1, EXOSC1, MRPL37, ATXN10, OR1B1, NDUFA5, DDX21, ATP5PO, DHRS4
